GO term: cellular response to carbon dioxide
Species: Sus scrofa
Database: Gene Ontology annotations
Description: Any process that results in a change in state or activity of a cell (in terms of movement, secretion, enzyme production, gene expression, etc.) as a result of a carbon dioxide (CO2) stimulus.
Identifier: GO:0071244
Parent terms: is a response to carbon dioxide; is a cellular response to oxygen-containing compound
Aspect: biological process
Evidence codes: IBA biological aspect of ancestor; IEA electronic annotation

Genes annotated directly (2):
- ADCY10 (adenylate cyclase 10): involved in, IBA; IEA
- LOC100737927 (adenylate cyclase type 10): involved in, IBA
